Organism: Homo sapiens
Source: Harmonizome dataset Tabula Sapiens Gene-Cell Associations
Set type: cell type
Association: gene-cell type associations by differential expression of gene across cell types
Measurement: gene expression by RNA-seq

Genes (100):
- KLRC1 (killer cell lectin like receptor C1)
- CD8B (CD8 subunit beta)
- KLRD1 (killer cell lectin like receptor D1)
- SLFN12L (schlafen family member 12 like)
- CXCR3 (C-X-C motif chemokine receptor 3)
- PAGE5 (PAGE family member 5)
- PPIAL4G (peptidylprolyl isomerase A like 4G)
- CD8A (CD8 subunit alpha)
- CXCR6 (C-X-C motif chemokine receptor 6)
- CD2 (CD2 molecule)
- CCL5 (C-C motif chemokine ligand 5)
- CD226 (CD226 molecule)
- GZMA (granzyme A)
- ZNF683 (zinc finger protein 683)
- YPEL1 (yippee like 1)
- CTSW (cathepsin W)
- CISH (cytokine inducible SH2 containing protein)
- KLRK1 (killer cell lectin like receptor K1)
- GZMH (granzyme H)
- OTOF (otoferlin)
- FASLG (Fas ligand)
- OTUD7A (OTU deubiquitinase 7A)
- CD3D (CD3 delta subunit of T-cell receptor complex)
- GFI1 (growth factor independent 1 transcriptional repressor)
- PLEKHF1 (pleckstrin homology and FYVE domain containing 1)
- XCL1 (X-C motif chemokine ligand 1)
- CCR5 (C-C motif chemokine receptor 5)
- APBA2 (amyloid beta precursor protein binding family A member 2)
- HCST (hematopoietic cell signal transducer)
- APOBEC3G (apolipoprotein B mRNA editing enzyme catalytic subunit 3G)
- GRAP2 (GRB2 related adaptor protein 2)
- CD101 (CD101 molecule)
- SOCS1 (suppressor of cytokine signaling 1)
- GZMM (granzyme M)
- SLAMF6 (SLAM family member 6)
- SCML4 (Scm polycomb group protein like 4)
- CAPN12 (calpain 12)
- GML (glycosylphosphatidylinositol anchored molecule like)
- SMPD3 (sphingomyelin phosphodiesterase 3)
- PTPN7 (protein tyrosine phosphatase non-receptor type 7)
- CD7 (CD7 molecule)
- CD160 (CD160 molecule)
- PARP8 (poly(ADP-ribose) polymerase family member 8)
- FAM131B (family with sequence similarity 131 member B)
- CLEC2D (C-type lectin domain family 2 member D)
- IKZF3 (IKAROS family zinc finger 3)
- THEMIS (thymocyte selection associated)
- IL2RG (interleukin 2 receptor subunit gamma)
- IKZF1 (IKAROS family zinc finger 1)
- PDCD1 (programmed cell death 1)
- EMB (embigin)
- CD3E (CD3 epsilon subunit of T-cell receptor complex)
- MATK (megakaryocyte-associated tyrosine kinase)
- SAMD3 (sterile alpha motif domain containing 3)
- OXNAD1 (oxidoreductase NAD binding domain containing 1)
- BCL2 (BCL2 apoptosis regulator)
- NLRC3 (NLR family CARD domain containing 3)
- TRAF3IP3 (TRAF3 interacting protein 3)
- CD96 (CD96 molecule)
- TBC1D10C (TBC1 domain family member 10C)
- TNFSF14 (TNF superfamily member 14)
- RINL (Ras and Rab interactor like)
- RUNX3 (RUNX family transcription factor 3)
- ZNF101 (zinc finger protein 101)
- ANXA2R (annexin A2 receptor)
- IL32 (interleukin 32)
- LAG3 (lymphocyte activating 3)
- SLA2 (Src like adaptor 2)
- CRTAM (cytotoxic and regulatory T cell molecule)
- PTPN22 (protein tyrosine phosphatase non-receptor type 22)
- CASP8 (caspase 8)
- LCK (LCK proto-oncogene, Src family tyrosine kinase)
- SCRG1 (stimulator of chondrogenesis 1)
- CPNE7 (copine 7)
- ITGA1 (integrin subunit alpha 1)
- GNGT2 (G protein subunit gamma transducin 2)
- TSEN54 (tRNA splicing endonuclease subunit 54)
- NKG7 (natural killer cell granule protein 7)
- SKAP1 (src kinase associated phosphoprotein 1)
- PTGER2 (prostaglandin E receptor 2)
- AGAP2 (ArfGAP with GTPase domain, ankyrin repeat and PH domain 2)
- GPR174 (G protein-coupled receptor 174)
- TMEM200A (transmembrane protein 200A)
- HLA-F (major histocompatibility complex, class I, F)
- KLRG1 (killer cell lectin like receptor G1)
- GBP5 (guanylate binding protein 5)
- GIMAP7 (GTPase, IMAP family member 7)
- BCL11B (BCL11 transcription factor B)
- ATP6V0E2 (ATPase H+ transporting V0 subunit e2)
- ABI3 (ABI family member 3)
- RASAL3 (RAS protein activator like 3)
- PGLYRP2 (peptidoglycan recognition protein 2)
- ZFYVE28 (zinc finger FYVE-type containing 28)
- TMIGD2 (transmembrane and immunoglobulin domain containing 2)
- DAPK2 (death associated protein kinase 2)
- ACAP1 (ArfGAP with coiled-coil, ankyrin repeat and PH domains 1)
- HENMT1 (HEN methyltransferase 1)
- TBX21 (T-box transcription factor 21)
- KLRC4 (killer cell lectin like receptor C4)
- RUNX2 (RUNX family transcription factor 2)

Gene set: Pancreas-t cell
t cell from pancreas associated with CL_0000084 (Tabula Sapiens)
